# amelogenesis imperfecta type 2A6

Organism: Rattus norvegicus
Source: Rat Genome Database disease ontology annotations
Evidence codes: ISO sequence orthology

An amelogenesis imperfecta that is characterized by enamel of normal thickness that is hypomineralized and has a mottled appearance and that has material basis in homozygous mutation in the G protein-coupled receptor-68 (GPR68) on chromosome 14q32.

Genes annotated directly (1):
- Gpr68 (G protein-coupled receptor 68): ISO from OMIM; ISO from ClinVar PMID:25741868

Identifier: DOID:0080960
Synonyms: AI2A6; Amelogenesis Imperfecta Hypomaturation Type, 2A6; Amelogenesis Imperfecta, Hypomaturation Type, IIA6
Parent terms: is a autosomal recessive disease; is a Amelogenesis Imperfecta Hypomaturation Type
